APOBEC3G (Homo sapiens): relations recorded in curated interaction databases

APOBEC3G interacts with APOBEC3F (IntAct/DIP/HPRD) [PMID 15152192]; APP (BioGRID) [PMID 21832049]; ARIH2 (BioGRID) [PMID 31253590, 34518685]; CBFB (BioGRID) [PMID 22190037]; CEBPB (IntAct/DIP) [PMID 18809921]; CGAS (BioGRID) [PMID 30471916]; CUL5 (BioGRID) [PMID 34518685]; HDAC6 (BioGRID) [PMID 26105074]; HSPA4 (BioGRID) [PMID 21228271]; MAP3K5 (BioGRID) [PMID 25901786]; MOV10 (BioGRID) [PMID 29258557]; PRKACA (IntAct/DIP/BioGRID) [PMID 18836454]; PTN (IntAct/BioGRID/HPRD) [PMID 16169070]; RNF7 (BioGRID) [PMID 31253590]; RPS27A (DIP) [PMID 18836454]; TRIM67 (BioGRID) [PMID 36215168]; UBA52 (DIP) [PMID 18836454]; UBB (DIP) [PMID 18836454]; UBC (IntAct/DIP) [PMID 18836454]; USP49 (BioGRID) [PMID 31397674]; VHL (BioGRID) [PMID 34004371]; ZRANB1 (BioGRID) [PMID 35944360].